Organism: Homo sapiens
Source: GTRD 20.06 (part 6 of 6)
Method: at least one ChIP-seq meta-cluster of the factor in the promoter, -1000 to +100 bp from the transcription start site

Bound genes, continued:
APOBEC3C, AP000892.1, AL596094.1, CCDC124, UBE2R2, TPD52, GFM2, DKK3, TAF2, AFG1L, PLA2R1, AC019254.1, ENSG00000237854, GXYLT1, SDR42E1, TUBGCP4, ARL4D, ZNF397, RNU1-148P, BARX1, SPICE1, AL592211.1, RHOT1, TMEM71, PIGN,
ELK4, RAB2A, CNOT6L, RPL10A, FGA, CCDC157, TRIM14, ERH, CRLF1, MRPL10, EML6, ATG16L1, PCAT7, ARL2-SNX15, TMBIM4, ENSG00000244086, AC010327.5, ADRA1B, GLTC1, TIMM10, COQ6, NSUN4, ENSG00000242759, CEP104, SNORD15A,
PPP2R3B, MED23, POFUT4, NDUFB9, PIK3C2A, PTCD1, COX16, FEM1A, NPB, CRIM1, GTSE1-DT, SAP30BP, NHERF1, CWC27, SNORA26, MIR378D2HG, ICAM2, MSL1, RN7SL121P, SLC39A5, IMP3, TRPM4, CELF5, SVBP, NFE2L2,
NPAT, DPH6, ABHD5, RN7SKP64, AC104389.5, FMR1-AS1, GAS5, ROPN1L, PIP5K1C, LRRC17, FOXP4, GEMIN7, CCSAP, CRYBG3, PYROXD1, ORC2, RNF126, ZNF502, TSPAN4, NACC2, AC084082.1, POLD1, FMNL1, AC020765.2, ENSG00000260493,
GPATCH2, CASC11, AP000347.2, NTSR2, ALDH1A1, URB1, YIPF2, MTF2, UBR3, AASDH, ENSG00000279744, WIZ, MAPKAPK2, SPTB, ERN1, OXA1L-DT, LARP4B-DT, UFSP1, RNU1-6P, PARVG, SERTAD2, PTEN, LOC105374409, H2AC15, RAB13,
PDP1, DCLRE1C, RNU6-316P, PTGES2, DAGLB, ZNF655, ZFP91P1, HSD52, WDR77, ENSG00000280040, HLA-DPA1, APOE, ENSG00000256725, HIVEP1, ZNF407-AS1, HOTAIRM1, GNS, DPY19L2P1, ZNF594, LOC100287290, ENSG00000255198, ADAP2, USP1, NTN1, LINC02202,
COX7A2, PHLDA1-AS1, LINC02454, WDR73, XYLT2, DDX25, POLR2J2, CYB5R5, AXL, GMIP, ENSG00000229140, RSPH4A, HACD2, CYB561, APTX, WHR1, MECR, CCNO, MDM4, BABAM1, POLG-DT, ASNSD1, RNU6-218P, QKI, FRG1-DT,
MYLIP, ARPC3, CPNE7, AC017100.1, ENSG00000259953, TYSND1, ENSG00000232117, ADPRM, CSF2RB, EEF1G, SMUG1, CRLF3, AP001437.1, GFUS, KCNN4, ARL6IP1, PDZRN3, AMD1, ERICH1, EXOC7, NEURL3, IL4I1, AGPAT5, NARF-AS2, POLD2,
ENSG00000237352, LYPD1, RN7SKP175, SERPINE1, SELPLG, MAP9, RHOQ, AC018766.1, TRIM26, SPATA20, BNIP1, RILPL2, ENSG00000228015, AL807752.5, OGFRL1, AC233280.1, TMEM38A, C1orf21-DT, DPP9, CD79A, GADD45B, ARF1, ENSG00000197943, PCSK7, GPD1L,
AL139246.5, BLCAP, LINC01101, ELMOD2, MKX, AL078645.1, TMEM259, HMGB3P18, PCBD1, ZNF568, ENSG00000224616, EID2B, LSM5, B4GAT1, DND1, ZNF43, SRPX2, ZFAND2B, HDAC4, PAWRP1, QTRT1, PSMG2, LNCOG, ENSG00000116957, AL139384.2,
ENSG00000277981, ENSG00000271119, TSC22D1-AS1, ATP7A, SNORD13, COX15, ENSG00000268750, PCNP, CES3, ENSG00000227799, LIPT1, YAF2, ENSG00000255339, TWNK, WDR74, RGS9BP, LOXL4, PPM1D, AL110292.1, C19orf81, ISG15, AC008764.6, THRB, LINC00662, NRXN3,
CDC25B, ALG6, MARCKS, EFCAB14, LOC124904522, PINK1, ZFP30, TNRC18, ATG10, PPP4R3A, ZSWIM5, VPREB3, NR4A3, TGFB1I1, PRDX5, LRR1, MRPS28, SNRK, RUMY2, LINC02851, IER5, GNAI2, S100A4, MSL3, CDIPT,
SEMA3C, OGA, ITGB4, PBLD, SNX10-AS1, PILRB, NOP2, DDX11-AS1, TMEM14C, LOC124904411, FAM218A, TBC1D9, RNU6-800P, GIT1, AC233992.1, PNRC2, PTCD2, TRAF7, KRT8, RANBP1, ZC3H11A, TRIM34, THOC2, S1PR3, KBTBD11,
ENSG00000234620, MAP3K7, RABEP2, ENSG00000280233, DNM2, PRXL2C, MBD2, GRAMD1A, NANP, SAP30-DT, HCFC2, AC131934.1, KLHL27, HISLA, NDUFS2, CARHSP1, STXBP5, RNASEH1, NIF3L1, EML4, MRPS31, ADIPOR2, LINC02288, ENSG00000167774, SPAG4,
S100P, UBR2, EEF2K, ESD, ZCCHC17, NKX3-1, ABRACL, ZNF174, TTC7A, PPFIA4, TMEM17, NAA16, PRKD3, ARHGEF17-AS1, TNIP2, CCDC88A, LPAR1, DNAJB5-DT, F11R, CUL7, TNFRSF12A, ALOX5AP, UCHL1, TSKU, KIF15,
NORAD, ENSG00000235522, RAB12, TAF1A-AS1, TTC5, ZNF580, PIGO-AS1, KAT2A, SLAIN1, UFC1, CTBP1-DT, RBM28, PCED1B, RPL35A, ALDH7A1, NOVA1, SNRPG, TMEM129, BMS1P4, LOC124906892, TBP, CCDC6, CMC2, FLJ30679, ZBTB21,
PAXIP1, AL392086.1, NUP43, IFI27L1, TBXAS1, MYL12B, EIF4A2, ZFHX4-AS1, UBR7, ENSG00000250159, TFEB, STN1, SLFN13, NANS, RAN, XIAP, SEMA4F, ANKRD13B, PSMD11, XKR9, BRK1, LOC124900352, SP7, POLA2, MTA1,
PITPNM1, SNHG21, TRAPPC4, ENSG00000232787, ENSG00000260927, MTFR1L, SMPDL3B, ENSG00000236514, MYCBP2, NUMBL, ENSG00000263627, PPP2R5B, AL139099.4, NEFL, BAIAP2, LMBRD1, ZNF81, AC145285.6, NQO1-DT, PEDS1-UBE2V1, MPV17L, VPS33B, PC, ZNF555, CLCN3,
ENSG00000233806, ZWINT, TMEM220, ENO4, XPNPEP3, ZFP62, TCEAL1, SHBG, SSUH2, RNF146, AL357033.3, ZFP36L2, TRMT10A, LOC100419318, CSPG5, LYSET, PPAN, NOL4L, EIF1B, STAT5A, SNRPF-DT, ENSG00000263063, AC099343.2, DOCK7, ENSG00000262777,
RBM20, KCNF1, CPT2, LOXL3, DKK1, HSD17B11, ENSG00000261717, SYNCRIP, MTERF3, ENSG00000188185, NIN, PWP1, RPA3, SLC35A1, SNORD42B, TM2D3, RND1, MCM2, GORASP2, ENSG00000237517, MED16, MTMR9, RNF150, ENSG00000274150, RBX1,
DHX32, AP001160.2, ENSG00000280367, NEK7, RCC1L, SSH2, DIPK1B, MYNN, FAM13B, RABGEF1, WDR35, WDR4, HAGH, OSTF1, TMEM87A, YIPF6, SPAG5, FBXL5, IFT74, WHRN, LOC115308161, ATP5MJ, ENSG00000251508, ENSG00000280530, H1-4,
ENSG00000254860, IFIH1, RNF111, ENTPD7, RNF38, SFT2D3, PIK3CA-DT, PFKFB3, PJA1, YES1, CAMTA2, AC087623.3, ANXA2, GTF2F1, MEIS3, MCPH1-DT, ENTREP3, RPUSD3, MICALL2, UBXN6, TRIM9, TBL3, AL035420.3, CEP290, MIR4492,
ENSG00000248996, ATP6V1FP1, CLCN4, DKC1, ENSG00000260658, KCNB1, AP001469.3, AF129408.1, H3C10, PSMD5, ISG20L2, ENSG00000261202, CMPK1, TBX2, ECPAS, CDC25A, PRRT1B, Z99572.1, DNAJB1, ENSG00000235159, RNF41, SKIC3, RPL9P14, MICA, BTBD8,
MINDY1, ENSG00000273106, RN7SL337P, MRPL46, ELF1, ENSG00000236352, YIPF3, SMC1A, BRWD3, FIS1, ENSG00000267552, DSP-AS1, AF127936.1, MAP2K5-DT, ERCC2, DRAM1-AS1, LINC01637, STK38, FMC1, HPCA, AP001269.4, ENSG00000214265, JPT2, CACNA1H, NF1,
HSPA9, ZBTB10, ARHGEF9, MTHFD2, DYRK4, AP000894.4, ALAD, DNAJC13, TNNT1, FAM86C1P, PIP5KL1, VIPR1, AL162253.1, S100A14, AL353622.2, ZNF622, ANKRD54, STX1B, ENSG00000278773, ACSF2, ZMYM1, IRX2, KLC2, PRMT6, PRTG,
TXNRD3, ENSG00000237980, RPL19, ALDH1A3-AS1, FIZ1, C6orf47, APRT, IFI6, NEURL4, STAT2, METAP1D, ZNF252P, PRMT2IP, DHRS4-AS1, GRAMD1B, SYNE2, CEP170, STRADA, SAP30BP-AS1, SRPK1, POU2F1, TAX1BP3, LOC124904332, RUSC1-AS1, EZR,
SCARB1, CDC42BPB, RNU6-1276P, ENSG00000258179, SETD4, NDUFA6, NCKIPSD, RPL32P3, DNM3, SMG1P5, SLC39A8, STC2, RASAL2, GTF2B, OSBP2, SH2B3, ARHGEF10L, TUBE1, RMDN2, MYH14, FBXO8, LDAF1, APBB2, CYP51A1, ACOX1,
AL035427.1, UFL1, APOD, MGAT5B, ENSG00000261427, H2BC21, SUPT6H, ALDH1A3, CIITA, CNTD1, Z98752.4, PDLIM7, PTPRJ, LINC00853, MIR193BHG, ENSG00000228265, USP38-DT, AC092171.4, VPS25, SQLE, ACADS, ACTN1-DT, DOHH, JUNB, PUSL1,
AP000640.1, P2RY6, LPIN3, MRPL22, IZUMO4, AC069148.1, RAP2C-AS1, ZNF236-DT, TEN1-CDK3, CCDC121, ENSG00000257531, KLF4, SIAH1, AC002480.1, ENSG00000259242, TSPO, ENSG00000253695, AC121338.1, PASK, KLHDC8A, CLCC1, EGFL7, ATPAF1, RPE, ZBTB7A,
EVL, ERLEC1, ANO6, DNHD1, RNU2-33P, ENSG00000255356, ENSG00000245322, OSER1, DIPK1A, PRMT2, SRM, Z99774.1, ENSG00000223799, APLF, PABIR2, SNHG16, CYCS, KHDC4, VRTN, CAPN15, AC007834.1, AKAP12, IL12B, ENSG00000272459, APOBEC3D,
ADO, FAM13C, ENSG00000279988, AC084125.1, PTTG1, FKBP1A, NDUFAF2, HSBP1L1, IDS, LINC03009, UBE2D1, RPL7L1, MYT1L, FIG4, ZKSCAN3, TMEM120B, SCRN3, IL21R, ARL1, POLDIP2, CENPX, MEX3B, NUDT16L1, LOC124908064, ENDOG,
BAHD1, CDK8, WWTR1, SSBP1, FAM241A, ADD3-AS1, RF02164, THAP5, CSGALNACT2-DT, MAP1LC3B, C3orf38, ENSG00000279631, AC010547.2, AP2A1, TMEM53, CARNMT1, LOC105369885, ENSG00000278865, ENSG00000236318, MCPH1, JTB, ZNF639, AC110769.1, C1orf21, TMA7,
FOCAD, TMEM175, AP3M2, LSP1P4, ARMCX5, UNC119, ORMDL1, RNU6-1154P, ICAM5, PEX12, GGT1, ACSL6, ACYP1, SPIN1, AL449266.1, RELB, FBXO48, ZCCHC7, LRRC8A, PSME4, PRKAB1, BMAL1, CRK, TEDC2, JAGN1,
PIK3AP1, PEA15, ENSG00000231304, LINC01347, TPCN2, ENSG00000242444, NICN1, CENPP, ZNF180, TPP2, MDH2, MIR4453HG, CCNA2, ENSG00000254871, ABHD17B, SIRAL2, BARX1-DT, HEXIM2, NCOA7, C14orf132, IFIT5, SLIRP, SAT1-DT, AMPD2, CXCL2,
CROCCP3, LINC02541, USP15, CHPF, DDR1, ENSG00000247324, AL117335.1, MAT2B, LINC00473, RAB5C, AIFM2, USP10, TRIP12, SYAP1, RNU4-38P, DCXR, RPUSD1, NFS1, IL31RA, ENSG00000234174, ENSG00000272068, KLHL7, TXNDC5, ENSG00000263963, SOD1,
CLEC2D, ITFG1, SULT1A1, LINC03235, GRK3-AS1, MRPS2, ST20-MTHFS, ENSG00000262728, SSTR5-AS1, SLC25A26, PHLDB1, NPM3, RNA5SP324, ZNF778-DT, RFC5, GATA3-AS1, ENSG00000251535, ENSG00000267144, ATPSCKMT, NCKAP1L, RPL30, KAZALD1-DT, PYM1, PROSER1, UBQLN1,
BICD2, MIR128-1, LZTS3, MAN2A2, UCK1, PPWD1, CD36, ATL3, PRKCZ, MYPOP, GUSB, AC104785.1, DUSP23, RBAK-RBAKDN, USP46-DT, NCF2, ZBTB24, TULP3, S100PBP, CTIF, LINC-ROR, EIF4E2, SNX22, ATP11A, WASF1,
RAC1, POLA1, TNPO3, SMIM12, RFC3, WFDC3, ENSG00000260031, WIPF1, SAFB2, DRG1, BAG4, STX6, CEBPA-DT, BCL9, RSPH3, IFT81, C12orf57, AL353743.2, RCOR1, P4HTM, MIR4999, WDR11-DT, MRPS35, SMOX, JPT1,
FOXC1, SCN5A, VIM-AS1, STK24, GMFG, POC1A, NCOA1, CCS, HYCC1, APEX1, IFT74-AS1, AL162171.1, BABAM2, ULBP1, RTTN, SKIC2, SGK1, ABTB2, TBC1D32, MAP3K12, ITPR1-DT, ERAL1, TMEM214, ENSG00000179277, SAMD4A,
ENSG00000265008, VPS41, PPP2CA, PLCB4, TRIM6, CDK13, PTPN21, AC027373.1, DAPK1, TREX2, CACUL1, POLR3E, ENSG00000260519, AC006483.2, NMRAL2P, UQCRB-AS1, PDPK1, TIMP3, PDCD2L, TSPYL1, KGD4, SLPI, TNNT3, AC093512.1, SNORD17,
CEP135, SHOC2, ZNF425, PHF20, SC5D, AC134349.1, ING5, TUBGCP6, STAG1-DT, CZIB, LOC101929536, ABHD15, YWHAZ, NAA38, TLN2, PRPF31, WDR1, SHANK2, POLR3D, TMEM101, PILRA, RHOXF1-AS1, PRCC, ZBTB11, RNU4ATAC,
WAPL-DT, NEK9, ZNF518A, IGLV2-23, TPPP, UBB, FN3KRP, U91324.1, NDC1, NCK1, ATF4, TMEM230, SEPTIN7P2, DOLPP1, AL008718.2, RNASEK-C17orf49, CNP, GNB1, SUMF2, ENSG00000225511, PLEKHB1, KDSR, DICER1, TRIM46, GRIN3B,
DNAJB4, ENSG00000261779, RTL6, PMAIP1, SEMA3F, C5AR2, TRIM44, BEST3, MOV10, MCM3AP-AS1, LOC124904917, ENSG00000271192, MIR100HG, AC009065.7, POU2AF3, HADH, EIF4A3, YJU2, CEP83, TYMP, UBIAD1, ZNF280C, ENSG00000270811, SPOCD1, ZNF213-AS1,
ENSG00000235910, AFG3L2, SNORA14B, IL9R, LIMK2, ENSG00000252139, ARMH4, ZNF121, PDK2, B4GALNT4, PPM1M, LOC105374971, PRRT1, GRSF1, ADAM17, LRRC27, PRR12, MYO6, RNF103, SNX10, CHURC1, ETFRF1, MIR554, B4GALT1-AS1, ENSG00000226419,
ITGAX, HPS6, RNF182, MREG, HNRNPH3, MYO15B, SLC26A6, ENSG00000278400, PDLIM1, SLC12A8, ENSG00000255234, ENSG00000267778, CYB561D1, DVL2, DMTF1-AS1, MIR6813, RAG1, ZNF146, ZNF765, PDE7B, RPS3, PTGER3, RN7SKP192, NACA, SSPN-AS1,
PTK6, MRPS12, AL136115.2, VNN3P, DEPDC4, PHLDA2, COPS9, KYAT3, NMI, ZNF490, RASSF1, ENSG00000260007, CHURC1-FNTB, CYP4F12, DLG2, ZCWPW2, AC003092.1, MIR5787, ORMDL3, NHLRC2, HNRNPA3, PPP2R3A, SLC39A10, ASB1, ATP5PO,
RANBP17, PPFIBP2, TSPAN10, ATP8B1-AS1, MED7, SVIP, ZFY, CCDC93, LIPT2, ADGRF4, TWIST1, ZNF845, BEST1, EGLN3, RN7SL76P, LINC02015, BOC, CLN5, SCO2, PRRC2B, PAQR6, AMIGO1, AHCTF1, POGZ, SERBP1,
RPL7AP4, CKB, MIER3, HABP4, PDE4DIPP6, WDCP, PMPCB, ETV3, POLR2F, ASB8, TRPV2, ENSG00000224505, WDR11, PWWP3A, LATS2, HECTD1, AZIN2, CRCP, IL5RA, SNORD95, DENND5B-AS1, KLHL17, LINC02482, ENSG00000233626, FBXO15,
PLPP6, ARHGEF2, BROX, DCBLD1, CCER2, SMCR8, ACTB, ENSG00000231799, AC120024.1, RNU6-513P, ARRB2, NFAT5, FBXO24, RNASE4, AL050403.2, PIN1, RCCD1, HIRIP3, AC007663.3, XPO7, CFAP300, FASTKD5, ENSG00000261423, DPY30, N4BP2L2,
RN7SL371P, TMX3, ZNF319, TOX, SNRPA1, MRC2, ADGRG3, YJU2B, SNORA17B, SLC44A1, HSPD1, PRKAG2, ENSG00000276670, USP9X, ENSG00000258793, NUP50, TRIAP1, SREBF1, PRP4K, PAFAH1B2, ENSG00000272523, KCTD13, EDARADD, AC011445.1, LOC100419928,
IRAK4, FOXK2, MIA2, CENPV, LINC02882, ACYP2, ENSG00000248015, SLC1A1, ENSG00000260870, CEP95, NFIX, SNX15, CREB1, AC025766.1, ZNF254, TFAM, CHD8, PPP2R5E, RUSC1, SNX33, CLGN, JMJD7-PLA2G4B, ARID3A, ENSG00000233871, PLEK,
ELP3, CENPI, ZNF669, CTNNA1-AS1, AC022146.2, MIR1302-3, TTLL13, AL365436.2, ENSG00000232208, NDUFS6, MARCHF5, P2RX4, NOPCHAP1, RBM8A, PPP2R5C, MAPK15, ZNF551, PNMA1, NEU3, IGHV3-63, DCTN2, AL669970.2, MIR4520-2, CAB39, ZBTB42,
CTPS1, UCHL1-DT, COPS7A, NIPAL3, ZNF703, GALC, SENP2, ATAD1, SIN3B, FH, AC093503.1, TNFRSF10C, CETN3-AS1, PRRC2C, FAM53B, SFXN2, CEMP1, TMEM161B, IFFO1, ACER2, CBFA2T2, ZNF529-AS1, WDR5B-DT, MZT1, ENSG00000274259,
TTC23L-AS1, RSL24D1, ANO8, AC138466.1, SPN, CCDC24, TDH, ENSG00000279069, FAM3C, BX539320.1, FAM219B, AC254633.1, ZNF611, PDGFB, CNTNAP1, LAMP1, RPL27A, CFAP61, ZNF717, MORC4, GPATCH2L, DRD1, ACSM1, TRUB2, MRPL16,
TH2LCRR, CXADR, DENND6A-DT, CAT, HGD, EIF4EBP2, AP006621.1, PAX8-AS1, ANXA3, ZNF574, AKAP5, SRSF9, MPHOSPH6, ZNF598, STIM1-AS1, TOMM22, PARN, ACAT2, AGTRAP, ADPRS, CYFIP2, SLC25A19, MIB1, RPL21, UQCC1,
XNDC1N, AAMP, RNU6-49P, ZNF8, GLS, PAIP2B, HNRNPA2B1, RIN3, MIR4638, ENSG00000231441, RNF227, ENTPD6, ENSG00000267355, ZMYND15, PPDPF, NXN, AL139288.1, ENSG00000280400, QTMAN, ZC3H7B, ENSG00000112541, DHRS7B, RNA5SP152, SH3BGRL3, ELFN2,
PAXBP1-AS1, ENSG00000216331, DMAP1, CEP112, KIF3C, AL359397.1, WDR43, SF1, GEMIN4, TWIST2, ENSG00000158747, STIMATE, EP300, LINC00680, AL354824.1, LEMD2, MMS22L, PRTFDC1, AC073842.2, ARFIP1, WDR33, RAD23B, MIRLET7IHG, LOC124903956, ZNF786,
SLC38A1, ENSG00000111780, LOC101927609, ASPM, JUN, LINC01126, SEPTIN11, ENKUR, CPEB4, RBM14, ENSG00000165121, CROT, TRABD2B, USP4, AHI1, DDX6, VPS13A, ENSG00000256742, FAM161B, PLCXD2, UBE2E3, POLR1H, DHODH, TIPARP, ENSG00000235009,
CXCL12, GINS4, EXOSC1, DIP2C, RNVU1-18, ENSG00000253111, ARL4C, RHOB, LINC02831, EPHB2, ATF7IP, ZNF337-AS1, ENSG00000236930, SLC25A24, COQ3, ENSG00000115239, CDC42EP4, TUBA1C, PLAGL1, SEC23IP, ZNF212, LACTB2, IRS1, LRCH4, PTGES3L,
PAIP1, ARHGAP31-AS1, NEDD9, TTC39C, ERFE, ENSG00000214145, CCR3, ZC3H8, ZNF235, RPLP0, TMEM182, ENSG00000252211, NUDT5, PRKAR1B, ENSG00000249262, LINC02633, MTR, ZNF222, PIGH, YBX3, SNORD28, ECI2, FASTKD2, ECHDC3, TYW5,
KRABD4, ELMO1, POP1, ESRP2, RALGPS1, SIX2, AL589843.1, PIGB, WDR5, PDE11A, USP5, GSN, ENSG00000258881, SLC16A2, ZNF84, XK, NPAS1, MRAS, LRCH1, VARS2, LINC03033, POP7, CDKN1C, BAG3, MED24,
PATE2, CD47, ZNF660, ENSG00000260806, PWWP2A, PLEKHA3, C6orf58, ENSG00000254610, TTC28-AS1, DUS1L, DOLK, RPL41, TMC5-AS1, MID1IP1, AL158211.3, ZFTRAF1, BLTP3A, ZNF540, ABCC5, ATP2A3, GIRGL, FASTKD3, DUS4L, STYX, ITGAL,
CENPA, C2orf92, INAFM1, TRAP1, HIPK3, PLAT, GTF2IRD1, EPB41L2, TACC3, LXN, LINC01134, ZZEF1, KIF20A, ENSG00000234336, H1-9P, STRA6, TRADD, DCP2, SLC31A1, MEGF6, SATB2, MFSD12, MIR6747, PAQR3, LSM10,
FUOM, BMP2K-DT, GNA12, LINC02226, PLAG1, FAM88B, SEPTIN2, MYCBPAP, FAAP100, RPL39, NNMT, LOC100507053, TRIM23, TSPAN14, CSNK1G3, PALS2, ZNF407, AP001412.1, GPATCH3, MAP4K2, AMIGO2, PSMC4, TET1, LOC100130357, EPHX2,
DENND6A, ENSG00000279119, LONRF3, DLK2, NR2F6, SNX24, ENSG00000256407, H4C5, INTS10, ENSG00000225808, IGFLR1, TRAPPC2B, AL354919.2, SPATA17, AL136309.4, PTGR1, ARHGEF12, RPL6, UBR1, PTPRA, KDM2A, NSD1, HEPH, USP38, NDUFAF7,
CTDP1, CDRT4, ENSG00000196096, MOGS, ROMO1, LRFN3, DCTN1, ZFAND2A, WWP2, LOC124903931, ENSG00000176700, FICD, ZNF775, RMND5A, ENSG00000229666, ENSG00000248503, AC138207.4, RNU1-67P, AC073508.3, CA8, AC068205.2, DHDDS, H2BC3, RCSD1, ZC3H6,
WDR62, CCDC77, CTNND1, ATP6AP2, MARVELD2, ENSG00000260342, OTUD7A, ATP10A, AP1AR, TSFM, C9orf85, FLAD1, ATP13A2, POMP, ATG4A, NONO, SMC6, ENSG00000220412, ADNP, NRARP, CEP192, ENSG00000266959, OGT, OGG1, GPX8,
CFAP68, ERAP1, PHYHD1, TNFRSF17, PCYOX1L, YY1, NMUR1, RNF212, ZNF507, SUMO2, ADAMTS7P4, SIAE, CINP, ADSS2, MED11, ENSG00000255236, LAMTOR1, HSD17B8, H2AZ2-DT, CFAP410, ACKR2, FUT5, TNPO2, AC106795.3, MAP3K1,
STPG1, TMEM54, IKZF2, RPGR, ATP8A1, HTATSF1, AHR, TMEM204, TEX2, ARMC6, SNX14, ENSG00000267188, EDN1, ENSG00000283299, RDH13, STXBP6, FOXJ1, CAPN2, PARG, AMOTL1, BRWD1, LMF2, DDX3X, TRIM28, CDK2AP2,
RALGPS2, CD55, SLC4A1AP, ANKRD20A11P, SNORD1A, CAV2-DT, RPS4XP16, PIGV, LINC00877, CLDN2, DPH7, MT-TY, ENSG00000279979, CYP20A1, PHOSPHO2, SPAG16, PANK1, COQ2, VPS50, AL359711.2, LGALS8, ASS1, DCAF13, ENSG00000223725, QPCT,
TSPOAP1, SLC43A2, SERPINI1, SGTB, EXOC3, AADACP1, ENSG00000144455, POLRMT, MT-ATP6, MOCS2-DT, NKAPD1, DLC1, TSEN15, ZNF587, DBP, PPM1B, AC231533.1, RNVU1-19, SUPT3H, LAT2, EIF3G, SIRT6, TCEAL3, SUCO, GALT,
TTC4, FMNL3, Metazoa_SRP, LINC02028, LINC02609, KIF9, ZFTA, LINC01278, PRIM1, SPPL2B, RNF185, DPP7, DMXL1, ZBED3-AS1, RNA5SP21, LINC00958, ZNG1E, C2orf68, BNIP2, ARID2, UBTF, HTRA3, ATL1, MAP3K6, LTAP1,
DRC3, SLC38A12, GBE1, BHLHE40-AS1, CREG1, RAB11B-AS1, TCF7, NKPD1, RRAS, UNC50, PABPC4, SHPRH, DPY19L3-DT, SLC3A2, ENSG00000203546, TMEM170A, RTF2, VPS39, MIR4512, ENSG00000230438, NAXE, SOX9, LOC101929408, SYDE2, INSR,
PEX14, ADAM8, DENND5A, PLEKHA8, DHCR7, PRSS53, LINC00964, CFAP298-TCP10L, ENSG00000270458, DORIP1, CAMSAP1, NRP2, AC132872.2, MPST, BRME1, GMDS-DT, CENPO, ENSG00000279446, CALR, POMT1, MTMR4, AC023509.3, ZNF225-AS1, RBM47, C17orf113,
GABPB2, USP18, RCAN3, AC099811.5, ZNF160, ENSG00000231188, FZD4-DT, RNU6-92P, MTMR1, LRP4, LRRC40, LINC02742, MEF2D, BDH2, TTC3, LOC124904613, MIR191, DIO3OS, SLC50A1, TUBA1B, LINC01465, RNF43, ZNF718, LRRC37A6P, APP,
GEMIN5, ZNF668, SFN, CAMSAP2, AGPAT2, ENSG00000268889, POLK, UQCRC2, CDYL-AS1, TP53RK, DIO2, TSC22D1, FIP1L1, KLF6, ENSG00000156273, RNU2-2, COLQ, NOS3, AL158211.2, SNORA64, ZNF565, ENSG00000267952, OPA1, KATNA1, RAB34,
CCNB3, SERTAD3, AC009403.2, ENSG00000216775, KCNAB2, COX7B, PRKCQ-AS1, UBE2Q2, NRAD1, NFATC2IP, MACO1, CAAP1, PHF20L1, CELSR2, BCAN-AS2, HP1BP3, RABL6, IMP4, ACSF3, ENPP7, TMEM169, AC087742.1, WSB2, PRKRIP1, STIM1,
FBN1-DT, PAPOLA, TOP3B, AC055764.2, C2orf76, ENSG00000251537, BCKDK, SAMD13, SIDT2, CARF, CCDC149, CERS6-AS1, ENSG00000205534, EPM2A-DT, NPTX1, BTN2A3P, EEF1D, LIMS1, BUD13, AC034198.2, GTF2E1, UBE4A, FAM53A, MATN1-AS1, LOC105370921,
CHD7, RPL23AP7, PARL, ARL5B, DBF4, SPATA4, FBXO17, STX11, IL10RB, TRMT2A, TJP2, AC008763.1, GTF2IRD1P1, NOTCH2NLA, NEBL, ZNF236, SMCO4, PARP14, ENSG00000249679, SLC11A2, COMMD3-BMI1, LOC124903667, OTUD6B-AS1, TMEM147, EEF1B2,
NDFIP2-AS1, DYNC1I2, MYLK, ALG5, RHBDD3, MSX2, STX12, PPP1R7, ENSG00000260165, AL157888.1, MIR23A, EVA1C, ZNF821, ADORA2B, EIPR1, COQ10B, ADCY3, ATXN7L2, ACAD11, CENPF, LINC00940, AC021613.1, PSPC1, ENSG00000244513, SAA1,
HTT, SNRPD1, CPEB2, CD109-AS1, AP006621.4, HLTF, AC001226.1, WDFY4, NDOR1, MAPK9-DT, MMP24OS, FAM133B, ENSG00000279806, C12orf76, ENSG00000264116, C18orf54, PDE4B, ENSG00000278852, ENSG00000244649, ENSG00000281311, IFT70B, CYB5D1, LAD1, RNF19B, UBAP1,
ENSG00000281501, CEP128, DOK2, ZSCAN5A, HOXB7, AP000757.2, ABCC3, DHRS4L2, TXNDC9, EPOR, EPN3, PIK3R6, SLC41A3-AS1, LINC00240, PPP1R14A, CATSPERD, ARK2N, DBI, ONECUT1, SLC12A4, MMS19, RGMB, TRAPPC6A, ABHD13, CD164,
RUSF1-DT, SCOC, TBPL1, RBBP8, KLF10, TADA1, CHERP, MIR4669, LYRM2, HIPK1, RNA5SP108, SAR1A, GFOD2, VPS26C, ZCCHC2, MDFIC, ZFAND3, PMVK, FAM120A, TMEM123, RHBDD2, FRMD1, TMEM123-DT, RTN2, PLBD1-AS1,
ZNF333, YOD1, FAM241B, NAA20, ZNF324, GABARAP, NR1H2, CFL2, SLC39A6, RBM26, AC135178.4, CEP162, OXSM, RRAGB, RANGRF, C21orf91, EIF3E, EML5, USP13, ENSG00000279861, SOCS2, ENSG00000261553, YAE1-DT, PRIM2, ARSG,
LCMT1, DLX2-DT, SPRYD7, FEM1B, SPACA5, ENSG00000223768, FAM229B, AOPEP, SNRPA1-DT, SLC25A28, IAPP, ENSG00000267022, WIPF2, AC008440.3, PTPN18, EIF2B5, ELP1, TLX2, PNRC1-DT, PBK, PRORSD1P, ENSG00000260774, WDR37, PPP2R5D, PDPR,
MRPL3, MIR483, KIFC1, ENSG00000256615, DPP8, ODAD3, ENSG00000255992, ENSG00000261071, MTAP, APH1A, ENSG00000258658, ENSG00000259380, MLF2, AGMAT, ERICH6, ENSG00000159712, TAF1B, SYNGAP1, USP34, SCARNA16, LINS1, CDCA7, COBL, AGBL3, PRDM8,
CENPW, ZNF827, ENSG00000271991, CYFIP1, MAEA, BPTF, ZNF616, ETNK2, TMLHE, CHROMR, GDPGP1, KMT2B, TLCD3A, BSN, IQCC, FGF19, AEN, ATP8B1, SLC38A6, RWDD1, AC008897.2, EXOSC2, SEC11C, WDHD1, PCNX2,
RFXAP, ENSG00000178882, AL592071.1, SLCO3A1, ENSG00000231840, CDK16, PSMD10, USP2, EFTUD2, TXNDC17, NAPA, RPS7, RPL7AP60, ENTPD4, AGPAT4, TUT7, ABCC1, LINC02018, ADCK5, CCHCR1, SLC71A3P, KIAA0825, ANP32A, MAGEH1, FKBP10,
EFHC1, GLUL, SLC35B3, ALDOC, TBC1D31, AC144836.1, CDK6, AC005229.4, CEPT1, DEF6, RNA5S6, ROR1, TIGD7, ZNF268, SWI5, RTEL1, TUBGCP2, ZNF776, PIGA, HK1, NPEPPSP1, MIR6781, VTRNA1-3, PELP1, ZNF436-AS1,
RAB11FIP4, GORAB, ENSG00000213888, RNF149, MRPL37, TRIM6-TRIM34, LRCH3, SIRT7, EHD2, FBXL3, RCAN1, PTCH2, KANTR, CYP3A43, CDYL, UBA1, GNG8, HLA-F, GIPC1, CIMAP1B, SNORD26, ZNF266, PPP2R1B, SF3B3, ECRG4,
RNF167, DIP2A, MEF2C-AS1, NAT1, PRSS23, POFUT1, ZNF473, RNA5SP18, TTC32, TGFB1, TMEM30A-DT, CAPZB, VPS9D1, USP30, ENSG00000267530, ATL2, ACTR2, LINC00886, ENSG00000214347, HSP90AB1, UQCC5, HMGN3, MTFP1, SOS2, ENSG00000236021,
ENSG00000231770, RPL13A, AL357078.2, INA, UGT2A3P7, REST, DDX19B, BASP1-AS1, AP001189.4, ALYREF, PAOX, MSANTD2, NECTIN2, CALR3, KEL, SLC35A4, FBLN2, TBCK, EML1, HDAC7, CEP295, ENSG00000235497, LINC01852, SLC7A11, SPCS2,
ITGAV, TRIM16L, EFHD2, AC005944.1, SCARA5, FAM120AOS, ATP5F1D, MTERF4, ANTXR1, H2AC6, EPB41L4A, KRTAP4-2, SMIM15, ZNF3, RLF, ENSG00000279799, LOC124904441, P3H3, POLR2I, MIR4659B, TEAD1, FGL1, AL138831.1, ENSG00000230284, YBEY,
GBX2, EPN1, PDE6D, MCFD2, ENSG00000124593, PRH1-PRR4, CTDSP2, SGO2, NCOA2, PRDM10-DT, LRP2BP, RNU2-30P, ATP9B, TEAD2, MAP1S, DNAJC2, TMEM126A, CCDC134, PIEZO1, KIF5C, ENSG00000251079, SYVN1, SLC15A4, ZNF713, HSBP1,
MSH5, TTC14-DT, KIAA2013P1, ENSG00000248884, FBXL15, SPC25, NSMCE4A, ENSG00000259943, ENSG00000256028, CIROZ, CILK1, FADS1, SMG1P1, EVI5, MCEE, CYP24A1, LINC01143, HTRA2, AC010761.1, RUVBL1-AS1, NTNG1, BRD3, COG5, SPEF2, SLC30A9,
STARD13, ENSG00000279233, NAA60, PDSS2, ING2-DT, PPP1R15B, AK8, PLPPR3, TRRAP, AQP3, CLN3, ENSG00000255094, Z94721.1, PDE2A, SHARPIN, ABCC8, BISPR, CAPN10-DT, MS4A1, TMEM97, FDPSP9, METAP1, COX6CP5, SCX, C3orf86P,
CRACR2B, JOSD1, PLEKHH1, AP4M1, EREG, PHC3, MUC12-AS1, TEDC1, ENSG00000163602, TMEM179, CNN3, MEF2A, ZNF17, RPS4X, ZBTB47, TCEA1, ST6GALNAC4, MGME1, ENSG00000267858, ENSG00000233236, ENSG00000267750, FAT1, ZBTB45, SCARB2, PPP1R12A,
LARS1, ENSG00000186493, ENAH, KHSRP, TOP2A, TSG101, ENSG00000278665, KIF5A, EYS, AIDA, SRSF7, MRPL18, TYW3, UNC5B, ZNF75D, LYSMD1, CSTPP1, PSMB5, PPP1CC, ZNF606, SLC30A7, HEATR3, MDK, NLRP14, RPSAP31,
RPL32, ENSG00000256950, ZNF829, POMZP3, ENSG00000273299, RPS8, XPO4, ENSG00000279071, LINC02293, HSD17B6, SUCLA2-AS1, LINC02901, ZBED11, CUTC, QRSL1, TMEM67, C7orf25, NOL3, NDUFA2, CNOT4, EXT2, CEP43, ZNF385B, PRELID3B, EPC1-AS1,
ENSG00000225039, NOTCH3, ACACB, FASN, PKIG, GALM, ZNHIT1, AC100791.1, ZNF385A, RAET1K, ABCD4, AC008063.2, PET100, RDH10, AC098614.1, MCF2L2, YDJC, MIR2113HG, DAP-DT, RTKN2, ATG3, TRIM56, CBX6, CCDC86, SOCS2-AS1,
TSPAN3, EFCAB7, ATP5MC3, TMUB1, HOXB9, PAFAH2, TEPSIN, ACD, ENSG00000166272, LOC102724023, SNW1, POLR2E, BKGD, SGPP2, HES1, DAXX, TGIF2, EMC2, ZNF780A, MYDGF, MIR107, PDGFD, GSDMD, SPESP1, N4BP1,
GTF2IP12, GEMIN8, CNOT10, ENSG00000233246, ENSG00000273341, INTS15, TNK2, POU4F1, NFKBIL1, TESPA1, B4GALT5, RRM1, HOXB5, ZSWIM4, FBXO6, DDX11L2, UTP14A, FKBP7, SDHAP2, AC020558.1, AR, NOP58, ZFP37, POLR3B, DDX51,
MAST1, DEK, AVPR2, AKR1C4, ATP5PD, RPAP2, HIBADH, VSTM2L, ENSG00000237054, PEX11G, ZNF808, GPC1, ENSG00000283515, PTPN2, SOCS3, TICAM1, PFDN2, PDIK1L, CAND1, DNAJC7, ENSG00000258311, WRAP53, TFAP2A, SERINC3, ENSG00000227540,
AVEN, PSMD13, SDF4, AP001432.1, ENSG00000261459, WAS, CLTA, CSTF2T, THOC5, RINT1, ARSD, HMGB3P22, FBXW9, ZNF34, ENSG00000283563, RNF32, DNPEP, LRRC77P, WASHC3, MSC-AS1, NUCLEOLIN, ENSG00000236519, ENSG00000215440, AC114956.3, ENSG00000239445,
VGF, TNNI3, SNORD27, TMEM115, CAPS, CYP46A1, SURF4, NBEA, COLGALT1, SMIM30, AL645608.8, AC024651.2, CHSY1, CHCHD6, GATA6, TPM1, LOC105371083, PDE4DIP, AP002478.2, MSMP, ENSG00000244167, PACRGL, CENPT, C11orf91, UBL4A,
USP49, ARG1, BMP4, TIA1, IL11RA, C10orf88B, PHF8, DCK, MIR3180-4, POLR1HASP, ELMOD3, C6orf52, ENSG00000277583, ENSG00000260865, CLTCL1, ENSG00000249996, PARP2, ENSG00000224043, TVP23C-CDRT4, RPL37, ENSG00000259685, DNAH17, JMY, DHX29, GTSF1,
CCDC80, LRRC8D, GSEC, DNAJC9-AS1, ISLR2, PHF23, HAR1B, RPL23AP82, ZNF799, H3C7, LINC00656, PLPBP, DUOX1, IGFBP6, ENSG00000230061, SIPA1L3, CYB5R2, OIP5-AS1, PRELID1, MESD, AC078850.2, AL034374.1, POLR3F, ABCC10, SRI,
AC104564.3, SEPTIN9-DT, TXLNB, ENSG00000250778, CDKL5, CBX4, SMS, CBFB, NAA30, ZBTB4, AC009163.7, DYRK3, ENSG00000237945, KIRREL1, ARF3, SERTAD3-AS1, ENSG00000272933, TLR6, MCM10, ENSG00000234690, AL137779.1, ZNF354B, POLDIP3, FAM216A, POGLUT1,
YIPF7, EIF3A, TAL1

Factor: BCL3 (BCL3 transcription coactivator)
